Cell type: Myoblasts, Wing
Species: Drosophila melanogaster
Database: singleCellBase
Papers: DrosophilaSingle cell transcriptomic landscapes of pattern formation, proliferation and growth in wing imaginal discs
Tissue: Wing

Markers, PMID 31455604 (1):
- twi (twist)
